PANC0403
Homo sapiens, Harmonizome dataset CCLE Cell Line Gene Mutation Profiles

Set type: cell line
Association: gene-cell line associations by mutation of gene in cell line
Measurement: gene mutation by hybrid capture sequencing

Genes (74):
AAK1, ACACA, ADAM17, ADGRG4, AMZ2, APC, ASPH, BTG1, CARD14, CCDC170, CCND2, CDKN2A, CEP43, CLTCL1, COL18A1, COQ8A, CREB3L2, CSMD3, CXCL12, CXCL9, CYFIP1, EP300, EPHA6, ESR1, ETV1,
EXT1, FGFR3, FLI1, FMN2, FN1, FOXP1, GRIA3, HCK, HNF1A, HNF1B, HSP90B1, ILK, INHBA, ITPR2, KMT2C, KRAS, MAML3, MAP3K1, MAP3K14, MAPKAPK3, MIEN1, MSH6, NBN, NCAM1, NCOA2,
NFATC1, NIPBL, NOVA1, NPR1, NR1H2, NRK, NTRK3, OBSCN, PAX3, PRKDC, PTPN1, RECQL4, RNASEL, RPS6KA5, SMURF2, STAT1, STK25, TLK1, TNK2, TP53, TPM3, TSC2, TTN, VEGFC
